# Ybx1 (Y box protein 1)

Organism: Mus musculus
Source: TransmiR v3, ChIP-seq

Level 1: binding at a predicted promoter (1):
mmu-mir-101c
